Generalized aminoaciduria
Homo sapiens, Human Phenotype Ontology gene annotations

An increased concentration of all types of amino acid in the urine.

Identifier: HP:0002909
Synonyms: Generalised aminoaciduria; Generalised nonspecific aminoaciduria; Generalized nonspecific aminoaciduria
Parent terms: is a Aminoaciduria

Genes with this phenotype in their diseases (15):
- FAH (fumarylacetoacetate hydrolase): Tyrosinemia type 1 (ORPHA:882, very frequent)
- ETFDH (electron transfer flavoprotein dehydrogenase): multiple acyl-CoA dehydrogenase deficiency (OMIM:231680)
- GATM (glycine amidinotransferase): Primary Fanconi renotubular syndrome (ORPHA:3337, very frequent)
- DGUOK (deoxyguanosine kinase): mitochondrial DNA depletion syndrome 3 (hepatocerebral type) (OMIM:251880)
- CTNS (cystinosin, lysosomal cystine transporter): nephropathic cystinosis (OMIM:219800)
- ETFA (electron transfer flavoprotein subunit alpha): multiple acyl-CoA dehydrogenase deficiency (OMIM:231680)
- CYP27B1 (cytochrome P450 family 27 subfamily B member 1): vitamin D-dependent rickets, type 1A (OMIM:264700, 1/1); Hypocalcemic vitamin D-dependent rickets (ORPHA:289157, very frequent)
- CYP2R1 (cytochrome P450 family 2 subfamily R member 1): Hypocalcemic vitamin D-dependent rickets (ORPHA:289157, very frequent)
- ETFB (electron transfer flavoprotein subunit beta): multiple acyl-CoA dehydrogenase deficiency (OMIM:231680)
- SLC34A1 (solute carrier family 34 member 1): Fanconi renotubular syndrome 2 (OMIM:613388, 2/2); Primary Fanconi renotubular syndrome (ORPHA:3337, very frequent)
- SLC2A2 (solute carrier family 2 member 2): glycogen storage disease due to GLUT2 deficiency (OMIM:227810, 3/3); Fanconi-Bickel syndrome (ORPHA:2088, occasional)
- NGLY1 (N-glycanase 1): Alacrimia-choreoathetosis-liver dysfunction syndrome (ORPHA:404454, occasional)
- NDUFAF6 (NADH:ubiquinone oxidoreductase complex assembly factor 6): Primary Fanconi renotubular syndrome (ORPHA:3337, very frequent)
- IARS2 (isoleucyl-tRNA synthetase 2, mitochondrial): Leigh syndrome (ORPHA:506, occasional)
- EHHADH (enoyl-CoA hydratase and 3-hydroxyacyl CoA dehydrogenase): Primary Fanconi renotubular syndrome (ORPHA:3337, very frequent)
